Organism: Homo sapiens
Source: Harmonizome dataset Phosphosite Textmining Biological Term Annotations
Set type: biological term
Association: protein-biological term associations by occurrence of biological term in abstracts of publications describing phosphosite on protein
Measurement: association by text-mining

Genes (138):
FCER1G, SETDB1, ATF4, PDLIM2, STAT5A, STAT1, EPOR, CXCR4, SYK, TP53, YWHAZ, JAK1, BMPR1A, TFEB, NOS3, GAB2, FGFR1, ABL1, H3-3B, JUNB, AKT1, AR, CAMK4, RELA, PPARG,
CD79A, MMP14, SMAD9, PTPRE, FGFR2, MITF, OSBPL9, FANCG, HSP90AB1, GSK3B, CORO1A, CHEK2, TRIP6, MYC, MPL, BAD, PKDCC, H2BC15, SPP1, BCR, CD44, HCK, FANCM, SMAD1, BMP15,
PRKCD, CORO1B, RMDN3, POLR2A, STAMBP, DOK2, ELF4, HOXA9, DSPP, CBL, SQSTM1, ATM, NOTCH1, IBSP, CSF1R, SMAD4, GIT1, RB1, PTK2B, CREB1, MAPK1, SHOX, RUNX2, EGFR, JUN,
ASCL1, RASGRP1, PTK2, RIPK2, ESR1, SH2B1, FYB1, CSRP2, BMX, SKAP2, ETV6, MAPK8, SH2B3, RPA2, EIF2B5, H2AX, STAT3, ETS2, THEMIS2, MAPK14, EZR, NFKBIA, LAT2, LCP2, PTPN11,
DLX5, GDF9, SLC23A2, ALK, GATA1, BMPR2, PDGFRB, FLT3, MAPK3, JAK2, H3C1, CHEK1, PCBP2, KIT, NCF4, ATF2, ENG, MSX2, PECAM1, CHUK, SRC, CSF3R, NACA, CD300LB, FANCD2,
SP7, SMAD5, FOS, SMAD2, FCRL3, MARCKS, PRKD1, IKBKB, MAP3K11, PRKG2, OPTN, RPS6KB1, EIF4EBP1

Gene list: bone
The hard form of connective tissue that constitutes the majority of the skeleton of most vertebrates; it consists of an organic component (the cells and matrix) and an inorganic, or mineral, component; the matrix contains a framework of collagenous fibers and is impregnated with the mineral component, chiefly calcium phosphate (85 per cent) and calcium carbonate (10 per cent), which imparts the quality of rigidity to bone. (BRENDA Tissue and Enzyme Source Ontology, BTO_0000140)
